Organism: Homo sapiens
Source: Enrichr library Rummagene signatures
Set type: gene sets mined from supplementary tables of open-access papers
Resource: https://rummagene.com/

Labelled up (19):
- ARAP1 (ArfGAP with RhoGAP domain, ankyrin repeat and PH domain 1)
- ARHGEF10L (Rho guanine nucleotide exchange factor 10 like)
- ATP6V1B2 (ATPase H+ transporting V1 subunit B2)
- DNAJC5 (DnaJ heat shock protein family (Hsp40) member C5)
- DVL2 (dishevelled segment polarity protein 2)
- DYNC1H1 (dynein cytoplasmic 1 heavy chain 1)
- EIF2AK3 (eukaryotic translation initiation factor 2 alpha kinase 3)
- FADS2 (fatty acid desaturase 2)
- HEG1 (heart development protein with EGF like domains 1)
- KHK (ketohexokinase)
- MAP1A (microtubule associated protein 1A)
- MAP2K2 (mitogen-activated protein kinase kinase 2)
- PLIN2 (perilipin 2)
- SCG2 (secretogranin II)
- SHANK1 (SH3 and multiple ankyrin repeat domains 1)
- STRIP1 (striatin interacting protein 1)
- SYNGAP1 (synaptic Ras GTPase activating protein 1)
- TENM4 (teneurin transmembrane protein 4)
- UGCG (UDP-glucose ceramide glucosyltransferase)

Set: PMC9538974-JCB 202111137 TableS3.xlsx-AD16 EX527 Up Genes GO BP-Unnamed 116
Study: PMC9538974
